# Dexfenfluramine

Organism: Homo sapiens
Source: Harmonizome dataset HMDB Metabolites of Enzymes
Set type: metabolite
Association: protein-metabolite associations by manual literature curation
Measurement: association by literature curation

Genes (8):
SLC6A4, CYP1A2, CYP2C19, CYP2E1, CYP2D6, HTR2C, CYP2C9, CYP2A6

Link: http://www.hmdb.ca/metabolites/HMDB15322
